Organism: Mus musculus
Source: Rat Genome Database disease ontology annotations
Evidence codes: IEP expression pattern; ISO sequence orthology

Genes annotated directly (11):
- Calm2 (calmodulin 2): ISO PMID:17205118
- Htr1a (5-hydroxytryptamine (serotonin) receptor 1A): ISO PMID:26926882
- Sema3b (sema domain, immunoglobulin domain (Ig), short basic domain, secreted, (semaphorin) 3B): ISO PMID:17205118
- Nrg1 (neuregulin 1): susceptibility, ISO PMID:27353026
- Oxtr (oxytocin receptor): ISO PMID:30308385
- Apol8 (apolipoprotein L 8): ISO PMID:17205118
- Adra2a (adrenergic receptor, alpha 2a): sexual dimorphism, ISO PMID:21140256
- Drd4 (dopamine receptor D4): ISO PMID:34828440 | onset, ISO PMID:33544778
- Ehmt2 (euchromatic histone lysine N-methyltransferase 2): IEP PMID:30321610
- Slc6a4 (solute carrier family 6 (neurotransmitter transporter, serotonin), member 4): sexual dimorphism, ISO PMID:21140256
- Htr1b (5-hydroxytryptamine (serotonin) receptor 1B): sexual dimorphism, ISO PMID:28923721 | susceptibility, ISO PMID:12496953

Further genes annotated to more specific terms (266):
Abca1 Abcb1a Acads Ache Acsl6 Actg2 Adh1 Adh5 Adora2a Ager Aif1 Ak5 Akt1 Aldh2 Ankk1 Aoah Apc2 App Arc Arrb2 Astn2 Avp Bace1 Bche Bdnf
Bmal1 Calb1 Calm1 Camk2a Camk2b Camk2n1 Camk4 Cartpt Casp3 Casp8 Casp9 Cast Cat Cchcr1 Cckar Ccl5 Cd4 Cd40lg Cd55 Cd8a Cdh13 Cdk20 Cdk5 Cfh Chrm5
Chrna3 Chrna5 Chrna6 Chrnb4 Clock Cnr1 Cnr2 Col28a1 Comt Creb1 Crebbp Crh Crhbp Crhr1 Crhr2 Cry1 Csmd1 Cubn Cyp27b1 Cyp2d22 Cyp2e1 Cyp46a1 Dagla Daglb Dbh
Dbi Dcstamp Dcx Dlg4 Drd1 Drd2 Drd3 Ep300 Ephx1 Ercc1 Faah Fdft1 Fdps Fgf2 Fhit Fkbp15 Fkbp5 Fmr1 Fos Fosb Fshb Gabbr1 Gabbr2 Gabra2 Gabrb3
Gabrg2 Gad1 Gad2 Gal Galr1 Gata4 Gcc1 Gdnf Gfap Ggt1 Ghsr Gja1 Gphn Gria1 Gria2 Grin1 Grin2a Grin2b Grm2 Grm5 Gstm1 Gstp1 Gstt1 Hcrt Hdac2
Hdac8 Hmgb1 Homer2 Hs3st4 Htr2a Htr2c Htr3a Htr3b Htr6 Htr7 Igf2 Il10 Il1b Il6 Kcnj6 Kcnn2 Large1 Lhb Lingo2 Lrp1 Maoa Map2k5 Mapk1 Mapk14 Mapk3
Mapk8 Mb Mc4r Mcm5 Mgll Mir146 Mir191 Mir195a Mir206 Mir21a Mir30a Mki67 Mmp2 Mmp9 Mtarc1 Mtarc2 Myo5b Napepld Ncam1 Ncstn Ngf Nos1 Npas2 Npy Npy1r
Npy2r Npy5r Nr3c1 Nr3c2 Ntf3 Ntrk2 Oprd1 Oprk1 Oprl1 Oprm1 Oxt Pcolce2 Pde4b Pde4d Pde6c Pdyn Penk Per1 Per2 Per3 Pick1 Plat Pnoc Pomc Pou5f1
Ppara Prdm2 Prkaca Prkg1 Prl Prokr2 Psd3 Raly Rapgef5 Rbfox1 Rela Rest Rgs10 Rgs17 Rgs2 Rgs4 Rpl18a Scarb1 Sell Serpina5 Sgcz Sh3rf3 Shbg Slc1a2 Slc6a3
Slc6a9 Slc7a11 Smyd3 Snca Sod1 Sox2 Spi1 Spn Srebf2 St3gal2 St6gal1 St6galnac2 Stat3 Syp Tacr1 Tacr3 Tas2r118 Tas2r138 Tbx19 Tgfb1 Timeless Tlr2 Tlr3 Tlr4 Tlr5
Tlr6 Tlr7 Tlr8 Tlr9 Tnf Tph1 Tph2 Traf6 Trf Trpa1 Trpm3 Trpv1 Usp48 Vip Vwf Zfp423

Disease: substance abuse
A substance-related disorder that involves a maladaptive pattern of substance use leading to significant impairment in functioning.
Identifier: DOID:302
Synonyms: substance abuses
Parent terms: is a substance-related disorder
Child terms with annotated genes: opioid abuse (28); antidepressant type abuse (5); alcohol use disorder (187); phencyclidine abuse (6); amphetamine abuse (97); cocaine abuse (39); polysubstance abuse (1); Intravenous Substance Abuse (1); cannabis abuse (19)
